# ZNF395 (zinc finger protein 395)

Organism: Homo sapiens
Source: ChEA3 tissue library, cervix
Content: genes co-expressed with the factor in samples of this tissue

Co-expressed genes (300):
NTS, FOLR1, NXPE2, HLA-U, AC005943.2, CA9, CACNG6, RHOT1P1, RP11-565P22.6, SNX33, LOXL2, HCG4B, GPRC5A, FOXC1, ITGA5, IZUMO4, PTPRR, FOXF2, PTPRH, C1orf226, TMEM221, UBASH3A, HHLA1, C13orf42, CFB,
SYDE1, COL4A6, CREB3L3, BANF1P2, TRIM29, IL33R, KIAA0319, KDM3A, RPS28P7, EGLN3, TMEM164, CCN5, SEZ6L2, PSCA, ENO2, CLIC5, ANGPTL4, EPS8L3, ALX1, DEPDC7, APOC3, AL109927.1, TMPRSS3, PIM1, SERPINF2,
MT4, IGFBP3, SBK3, SLC44A3-AS1, AC004057.1, GNMT, RP11-277P12.6, CCDC187, IRGC, UROC1, FAHD2P1, AKAP12, PLEKHA6, APEX2, NUS1P1, PAQR5, SRMS, RHPN2, GRB10, ELF3, RNF208, PPP1R3G, FXYD4, WFDC10B, GABRP,
ABHD17C, PRKAR1B, ABCG1, TNNT1, HK2, C3, AC018641.7, PPFIA4, SEMA4B, MEGF6, CCDC110, ARID3C, RP11-242D8.3, GRB7, GRK5, ODAM, MUC13, BORCS8-MEF2B, KLK1, ALDOA, NDRG1, MMP23B, TNFRSF1A, PRSS41, HPS3,
AC006449.1, AC006449.2, RP11-298A10.2, RPS2P5, EVPLL, CCDC120, GARIN5A, SCAMP2, TSC22D4, MYO1G, RHOF, BMP6, FA2H, OPTC, NOL3, RPS4XP3, OSBP2, MXI1, AC234582.1, MPZL2, PNCK, PLP2, WIZ, CDCA7L, ABTB1,
PSMD4P1, ADM, CLU, RP13-254B10.1, KRT16P1, TMEM47, STXBP2, CD55, EEF2, ARRDC2, CARD6, HSPD1P16, CYSRT1, CALB1, LMO7, TBC1D3C, EFL1, RP11-599J14.2, RP11-515E23.1, GAGE2E, CPNE9, PIGT, SMOX, UBQLN4, IFITM10,
C8orf58, ARAF, ACE2, RP11-572P18.1, RPL13AP20, HSFX1, TSPAN8, RASGEF1C, BTBD2, IGFBP6, RP5-1087E8.2, CDK5R2, FGF17, LINC01556, SOX13, CIDEB, SH3KBP1, LRRK1, FZD10, ALOX15B, SLC6A7, GAGE12B, PHKA1, ASPDH, PPP6R1,
PHETA1, GAPDH, PAGE2B, ZFPL1, PLIN3, IL22RA1, PATL1, C11orf86, SERPINB6, RELA, AGPAT2, AC005154.8, HLA-K, S1PR4, QSOX1, CTD-2135J3.4, CTD-2318O12.1, RP11-396M11.1, PTK6, SLC6A8, PLIN2, SLPI, ANKRD24, PGLS, RUSF1,
GIT1, RP11-799D4.1, TPSP2, ARFGEF3, SAMD1, ZIC3, RPL13P12, MSLN, RP4-800G7.1, ELK1, SYVN1, NTSR2, RP11-415I12.2, F8A1, CYP2S1, PTGES, DMTN, CLDN9, PRKCG, IGLJCOR18, PDIA3P2, PLAT, AC006548.19, AC016577.1, RAB40C,
FHL3, ZNF358, SCNN1D, RCOR2, MYO15B, PFKP, RPL23AP42, PRSS36, TSPAN15, RAC1, LUZP6, LTBP4, OR7E7P, RPS2, SLC27A3, SLC38A5, ANKRD34A, RP11-460E7.8, SPINDOC, MB, MED12, IER3, FTH1P15, PGK1, ZDHHC9,
SOWAHC, WASH7P, TMED10P2, PDE2A, SLC8B1, MRGPRD, TFE3, MATK, TUBB4BP7, HYI, ZNF768, TPBG, PRSS21, MUC1, FAM90A25P, REN, CYP2W1, CD68, ZBTB12, EEFSEC, ATG13, AKAP4, SSTR5, SLC5A10, XXBAC-BPG170G13.31,
RP11-274B21.4, CYP1A1, ZNF672, ANKRD30A, TBC1D3L, RARA, RP4-669L17.8, BMS1P11, VIP, KLRK1, SMS, GABRR2, SVIL, PFKFB4, GAA, GAGE12F, GAGE12G, SLC6A10P, MOB3A, FXYD5, PRR14, S100A16, DHRS7C, BRPF3, CTC-756D1.1
